# cherubism

Organism: Homo sapiens
Source: Harmonizome dataset DISEASES Text-mining Gene-Disease Association Evidence Scores
Set type: disease
Association: gene-disease associations from automated text-mining of biomedical literature
Measurement: association by text-mining

OMIM mapping confirmed by DO. [SN]. (Human Disease Ontology, DOID_1856)

Genes (58):
SH3BP2, VAV1, NFATC1, NFAT5, SH3BP5, SYK, TNKS2, RNF146, PSTPIP2, SRC, MID1, STRN, TNKS, BABAM1, PLEK, ACP3, PTPN11, USP6, FAT4, LPIN2, PEX2, MSX1, SOS1, TXNDC9, MYO5A,
FGFR3, ASL, CALCA, FMN1, ATP1A2, ASPA, PLCG1, PTH1R, WWOX, GNE, CTTN, CALCR, RAC3, RAC1, PGM1, PARP1, RPS19, RAC2, MAPK8, BBS2, ALPG, ALPP, ALPL, TNFRSF11B, PTHLH,
BCR, PXN, CBL, VCL, GHR, LYN, APOC3, CTSK
